Organism: Mus musculus
Source: Mouse Genome Informatics, Mammalian Phenotype annotations of single-gene genotypes

Genes whose perturbation gives this phenotype (2):
- Akr1c21 (aldo-keto reductase family 1, member C21): Akr1c21<em1Wany>/Akr1c21<em1Wany> PMID:34590152
- Tnk2 (tyrosine kinase, non-receptor, 2): Tnk2<tm1.2Npma>/Tnk2<tm1.2Npma> PMID:36376335

Further genes annotated to more specific terms (169):
Ace2, Adamdec1, Adar, Adora2b, Apex1, Arrb2, Asah1, Ash1l, Atg16l1, Bag4, Brd2, C1qtnf4, C3ar1, C4bp, Casp12, Cav1, Ccl2, Cd44, Cebpb, Clec4a2, Colgalt2, Crh, Ctsc, Ctse, Cxcr2,
Cybb, Cyrib, Dhx58, Dusp1, Dusp11, Dusp22, Flt3, Fos, Foxp3, fpw, Gm41610, Gnai2, Gt(ROSA)26Sor, Hexb, Ifnar1, Ifng, Ifngr1, Igtp, Il10, Il10ra, Il12rb2, Il13ra1, Il18bp, Il1r1, Il1r2,
Il1rn, Il2, Il22, Il23a, Il23r, Il27, Il27ra, Il4ra, Il6, Il6st, Ing4, Inpp5d, Irf1, Irgm1, Itgad, Itgal, Itgb2, Itln1, Krt1, Lacc1, Lat2, Ldlr, Lepr, Lgals3bp, Lif,
Lrrc4c, Lsm3, Lyn, Marchf2, Marchf5, Mavs, Mc4r, Mefv, Mep1a, Mir122, Mir146, Mta2, N4bp1, Nckap1l, Ncoa3, Nfe2l2, Nfil3, Nfkbia, Nlrc3, Nlrp3, Nlrx1, Nod2, Notch2, Olfm4, Olr1,
Osmr, Pcsk1, Pilrb1, Pip4k2c, Plcd1, Pomc, Ppia, Prap1, Prdx5, Prf1, Procr, Psmb10, Ptpn6, Rab27a, Ramp1, Rdur, Retnlb, Rhbdd3, Rnf122, Rnf128, Rubcn, Scarb1, Sectm1a, Sh3bp2, Siglece,
Siglech, Sirt3, Slamf6, Slc33a1, Smcr8, Smg1, Smpdl3b, Snrnp40, Socs2, Sod1, Stat1, Stat4, Sting1, Stk38, Stx11, Tbc1d23, Tbk1, Tfpi2, Thbd, Timd4, Tlr4, Tlr7, Tlr8, Tmem106a, Tnfaip8,
Tnfaip8l2, Tnfrsf10b, Trafd1, Trem2, Trim31, Trim38, Trim8, Trp53, Tyk2, U90926, Ube2s, Usp18, Usp49, Vsig4, Wdr41, Wwp2, Yod1, Zfp35, Zg16

Phenotype: increased interleukin level
more than the normal levels of soluble factors which stimulate growth-related activities of leukocytes as well as other cell types
Identifier: MP:0014437
Synonyms: elevated interleukin level
Parent terms: is a abnormal interleukin level
Child terms with annotated genes: increased circulating interleukin level (170); increased interleukin-2 level (10); increased interleukin-13 level (6); increased interleukin-5 level (7); increased interleukin-4 level (14)
